GO term: alpha-mannosidase activity
Species: Drosophila melanogaster
Database: Gene Ontology annotations
Description: Catalysis of the hydrolysis of terminal, non-reducing alpha-D-mannose residues in alpha-D-mannosides.
Identifier: GO:0004559
Parent terms: is a mannosidase activity
Child terms with annotated genes: glycoprotein endo-alpha-1,2-mannosidase activity (1); mannosyl-oligosaccharide mannosidase activity (9)
Aspect: molecular function
Evidence codes: IBA biological aspect of ancestor; IDA direct assay; IEA electronic annotation

Genes annotated directly (2):
- CG14015 (uncharacterized protein): enables, IBA
- LManII (Lysosomal alpha-mannosidase II): enables, IDA PMID:22869134; IEA; IBA

Genes annotated directly: enables, IEA; IBA (7):
- alpha-Man-IIa (alpha-Mannosidase class II a)
- alpha-Man-IIb (alpha-Mannosidase class II b)
- LManI (Lysosomal alpha-mannosidase I)
- LManIII (Lysosomal alpha-mannosidase III)
- LManIV (Lysosomal alpha-mannosidase IV)
- LManV (Lysosomal alpha-mannosidase V)
- LManVI (Lysosomal alpha-mannosidase VI)

Further genes annotated to more specific terms (5):
- Edem2 (ER degradation enhancer, mannosidase alpha-like 2)
- alpha-Man-Ia (alpha-Mannosidase class I a)
- Edem1 (ER degradation enhancer, mannosidase alpha-like 1)
- alpha-Man-Ic (alpha-Mannosidase class I c)
- alpha-Man-Ib (alpha-Mannosidase class I b)
